Organism: Homo sapiens
Source: Enrichr library DisGeNET
Set type: genes associated with a disease
Resource: https://www.disgenet.org

Genes (1845):
SIN3A, KDM1A, SDC2, MAP2K2, CHD1L, CKAP4, CD83, PRKCI, KLRC4-KLRK1, IL32, CXCR2, MAP4K1, COL18A1, CTSC, WWTR1, SLC15A1, ATR, HRAS, GRB7, SLC39A3, CDCP1, SF3A1, AICDA, SULF2, MMP1,
SPZ1, CDKAL1, MIR373, FOXA2, CARD16, ADAR, CHRNA4, ERCC4, MIR652, SHC1, GNE, ING4, SETD2, SEMA3D, MIR34B, HP, ITGB1, HOXB3, RPSA, TTF2, IQSEC1, GGTLC5P, RAB11A, VEGFD, PPP1R12A,
IL20, PMS2P3, FOSL2, FLT1, RASSF1, MMP3, MLXIP, KRT23, GRHL2, EFNA2, YEATS4, ERBB3, NHERF2, PRPF40B, GHR, ADH1B, MLH1, XPC, HDAC2, NEDD9, ZFYVE9, FOXO3, GJB2, MUC16, ARID1B,
IRF2, CCND3, GPR87, CALM2, BCAR1, MIR330, MIR410, DKK3, ASNS, USP15, SIRT6, UGT1A7, ARHGAP1, QSOX1, NT5E, DDR1, MIR124-3, SENP1, PTPRJ, PDK1, SNW1, SMAD3, CAV1, NIN, MIR181A2,
MTHFR, TICAM1, KDM6B, BAP1, SELL, GGT1, CEBPB, AKR1B10, UBQLN1, MAP2K7, TIMM8A, NME5, IRAK1, OPN4, FSCN1, UCHL1, CASP8, DNMT1, SLC28A1, UTRN, BUB1, EML5, B3GALNT1, MUC1, G3BP1,
SLC52A2, GSTP1, MIR203A, DNM2, GCNT3, SMARCA4, NRAS, SERPINF1, HNRNPK, CEMIP, TNF, NPTX2, IHH, MIR33A, GCK, MTAP, GHRH, ALK, CDK2, CDH17, GABARAPL1, MAPRE2, PFN1, FUT3, SCT,
ALDH1B1, MAP3K20, USP11, KCNJ11, ADAMTS8, STK11, FGFR2, LPAR2, WARS1, JUN, LINC00673, DPYD, INSR, MIR613, FDPS, LINC-ROR, ONECUT1, KLF11, RHBDF1, SERPINA13P, STX1A, BNIP3, PODXL, MST1R, CAST,
ROBO1, EPHA4, LCN2, YES1, RNF43, MIR10B, MIR181C, LSP1, CDC25B, SIM2, MATK, SH3BP4, AGTR1, S100A7, INSIG2, SQSTM1, NQO2, MIR127, CLU, GJA1, ACE2, SERPINE1, CDKN1C, GSN, RALA,
CYBB, ANXA5, PAF1, TRPM7, LTB4R, NBR1, MUC20, CCNE2, SEL1L, CYP2A13, CD68, VMP1, ALCAM, KRT17, CCR2, CNR1, PRSS55, LEF1, NTSR1, AXL, CC2D1A, BTRC, VAV3, CFLAR, RAP1A,
SMARCA1, TMSB4X, NDRG2, RAG2, MIR497, FRAT1, PIK3CA, CDKN1A, KLF10, AURKB, HIVEP3, MIR506, E2F1, PDLIM5, IGFBP7, GMNN, NT5C3A, CDKN1B, GALNT3, NOTCH2, NMU, TPT1, EBAG9, PFKFB4, ATRX,
WNT2, MIR191, EXOC2, SOAT1, S100A6, MAPKAPK2, AGPAT2, WNK1, MED1, JUND, DUSP6, DECR1, JUNB, FAS, AGTR2, HPD, BCL2L11, PPP3CA, ZGPAT, LASP1, CTNND1, ROBO3, PIGR, DCTN6, MAPK14,
NFKB1, MIR1246, RAMP3, MIR23A, NT3, SRRM2, ABO, DPEP1, GADD45A, CLDN18, GLP1R, CCL21, LIAT1, MMP13, PAK1, FERMT2, IL4R, EEF1A2, TRIM69, PARPBP, ODC1, SLC25A36, MIR150, IRF1, USP5,
PLK1, VEGFB, MIR124-2, U2AF1, DELEC1, NOP2, MIR335, SIRT1, CD24, WNT1, THAS, SOD1, ZEB1, TDG, NKD1, COP1, RAP1GDS1, PPIF, BTK, SPARCL1, MAGT1, CCR6, NPM1, SEMA5A, MIR204,
EPHA8, MIR132, TTK, PENK, S100A4, NAT2, PTHLH, NOTCH3, SMAD2, ACP1, HGF, LOC102724594, HES1, ALKBH3, ERBB4, ICAM1, NR1H4, UCA1, MIR802, ABCB1, EMB, SMYD2, PLAC8, ADM, EGR1,
KLK7, TUG1, PSIP1, TRIM27, THBD, SYT9, RB1, PGR-AS1, NECTIN4, C3, ALOX15, BSND, ANXA10, FLNA, SDHC, SNCG, CDK1, ETS1, S100B, PNPT1, FKBP4, MSH3, ST8SIA1, MARCHF8, ARPC1A,
ABCG2, CSF2, CXCL14, CDKN2A, UHRF1, OSBPL5, PLAU, RPS8, CTLA4, CFTR, THOC1, KCNQ1OT1, OSM, GCG, BMI1, FASLG, ESRRB, EYA2, CRK, DCK, SKP2, UQCRFS1, TM4SF1, TFPI2, DGUOK,
EIF5A2, MIR221, ENTPD1, FUT1, CDH5, VIM, SST, NSUN5, TP53BP2, AGT, HCLS1, SESN2, TNFRSF10B, CNR2, COL11A1, RNF19A, PEAK1, GSTK1, ATM, SLC6A2, IL33, SEPTIN9, MAL, NNMT, CSNK2A2,
MIR206, CALCRL, MIR20A, MIR29C, LRP6, SSTR5, PER2, ETAA1, SLC29A1, GABBR1, MIR608, RAB7A, MIR143, CTNNB1, MARK2, MMP14, TERT, LMO2, KLF2, TLR6, CDC42, HTR1B, CCNG1, PAK4, SPINT2,
BMP7, CUL4B, PHB1, CLDN7, ADH1C, MSN, DKK1, TGFBR2, HPGD, MIR145, TP63, MIR148A, VCP, GEMIN2, LGALS3, RPS6KB1, SMAD1, S100PBP, ANGPTL2, MIR100, IRAIN, PRSS1, MIR200B, MIA, EEF1A1,
CHEK2, MIR137, BMP4, TAFAZZIN, ABCC1, PRKCZ, TSC1, CUBN, AFP, IGFBP3, MYCN, STAT3, NFE2, EIF4EBP1, JAK1, PRRX1, CALM1, HPGDS, NRP1, PDGFRB, RAP1B, CFL1, GFPT1, TLR4, FGF2,
MIR99B, CP, EMSY, RBM14-RBM4, ERVW-1, FOXC1, ABCA1, PRRT2, CYP2B7P, P2RX5, TP53, ADAMTS13, CXCL10, MCC, VDR, MAP4K4, MIR149, CTSB, MIR129-2, MIR148B, CEL, ENG, MIR15B, HTATIP2, RFXAP,
DVL1P1, MIR345, CDH3, ID2, DNAAF3, PPIA, EGFR, MIR222, HIF1A, TERF2IP, PRSS3, ENPP1, LRP1, SLC2A1, IL13RA2, GCKR, RBMS3, BUB1B, IGSF1, CHD5, FGF13, CLPTM1L, GATA6, PKD2, MDM2,
BRD7, ALDH2, TNFRSF6B, MIR1290, ARMC3, SIRT1-AS, TRPM8, ADCY3, HHAT, WNT7B, HEATR1, MIR371A, TNFRSF1A, ATP8A2, PRKD2, NR2F2, CIAPIN1, NELL1, AGO2, HNRNPA1P10, RNF2, PKLR, IGF1R, GAGE1, MAP2K4,
KDR, IL4, IKZF3, BGN, PNLIPRP2, PTGR2, ITGA5, EEF2K, FHIT, APEX1, FILIP1L, TF, ARL2BP, PTPN14, CBR1, CYP2C19, PDGFA, SCAF11, NAMPT, CCR5, MIR451A, RNF111, RELN, MET, IDH1,
PAEP, RPAIN, STUB1, ERG28, ARHGAP24, TSACC, LIG3, ABCC3, UBL5, ITCH, FRS2, KIF14, ATF2, NUMB, DMKN, ICMT, KLF4, XRCC1, LY6E, SERPINB5, CXCL5, TNFRSF1B, PRPF31, MIR7-3HG, ADAMTS1,
CLDN8, JAK2, PRDM1, MALAT1, ZBTB34, PTPA, SGSM3, MT-ND2, CNDP2, CYP2A6, TLR7, MAK16, BAG3, CD80, RECQL5, PRKAA2, COX5A, NTS, ISG15, CNKSR1, ZNF281, SHH, GAD2, FGFR1, GJB1,
TRPV1, TWIST1, MIR200C, HOXB6, RUNX3, CPOX, RAP1GAP, RASA1, AURKA, RMC1, CHEK1, SLC22A3, SOX9, XIAP, GCNT7, RAD51, PEBP1, NFKBIA, MIR205, PRH1, GSK3A, PRIMA1, CNTNAP1, XPA, HOXA1,
BMP3, GCNT1, PKD1, DNMT3A, CTSD, TFAP2A, GDF15, IL2, COMT, CD274, NUPR1, FANCD2, P2RX7, RUNX2, LEP, CLPTM1, TCF7L2, CDK6, RASSF7, FHL2, SRY, BAG5, TSPAN8, EEF1B2P2, CEACAM3,
GFRA2, RHOB, DLD, TGFBI, MIR744, NFATC2, FBXW7, SPINK1, PER3, KL, MIR183, BAK1, TAGLN, IKBKB, MAP3K10, CYP1B1, APAF1, MIR375, RHOF, SOD2, STRN4, RCC1, TXN, MAP3K3, NR4A1,
ASPH, MMP11, MIR17HG, BHLHE22, EPHA2, BRCA2, PIK3CD, MYC, KRT8, FCGR3A, TNFRSF11B, NRG1, AHR, MIR223, TOP2A, CLDN5, ID1, MCM7, MUC17, CXCL12, GNA13, CADM1, MSH6, ST3GAL3, CD74,
GLI1, FOXP3, PTK2, CACYBP, CXCR4, CCL7, DYNC2H1, FRZB, CCN5, HDAC1, LTA4H, ADIPOQ, TXNIP, HSP90AA1, TNFRSF10D, BCL11A, KCNQ1, VSX1, RPS6KA2, TAC1, CLTC, S100A1, TSC2, FXYD3, MAPK1,
TFF3, ZBTB4, S100A2, TGM2, CASR, DEPTOR, BCL2L1, MTSS1, SULT1A1, ART1, MT-CO2, DSG2, SSAV1, KLRK1, LTA, FLT4, PLK2, AIMP1, SFRP1, TK1, MIR483, ASS1, GCGR, HSPD1, YTHDC2,
MIR146A, SLC30A1, KDM2B, PBRM1, USP10, CCL2, CEACAM7, MIR124-1, PHLPP1, TYMP, DIRAS3, OGG1, ILK, CHD1, CALM3, SULT1E1, MUC4, ARG2, ETV5, INHBE, SELE, SAI1, FOXM1, SNAI1, BTF3,
ACO1, F2RL3, FBN2, CCNG2, REG3A, QRSL1, TM7SF2, KHDRBS1, NTRK3, ERO1B, HNRNPU, CHKA, MST1, CRMP1, FADD, BIRC5, TERC, MIR106A, SLC16A3, AP2A1, BRI3BP, CLDN4, PTK6, MIR675, MAGEA3,
PALB2, CXCL8, PELP1, NKRF, GC, VEGFA, MMP7, IAPP, ANXA2, NES, DNAH8, SPRY4-IT1, CDH13, YAP1, MAP4K5, CAPN2, SULF1, NOTCH1, LEPQTL1, EGF, LAMTOR3, IGFBP1, TCEA3, JAG1, SLCO3A1,
DCLK1, TLR2, GORASP1, CDC123, TULP3, GAPDH, DPM1, CCN1, ADRB2, PNO1, CCSER1, TFEB, ITGAV, GADD45G, BHLHE41, IL2RA, CAPN1, CD163, PPARG, RAB7B, BRD2, KCNH2, MED29, MIR144, TNFSF13B,
MIR10A, FANCC, NR5A2, PROM1, SYCE1L, PRKCB, SPINT1, CLDN3, WEE1, TRIOBP, TNFSF10, GPI, CIB1, LIG1, IL13, SCTR, MIR15A, P2RY2, HSP90B1, F2R, S100A9, IFNG, CD14, ALPI, MTNR1B,
GPX4, ERCC2, MIR214, IL18R1, ARID1A, REG4, ATF4, CCK, STIL, SLIT2, RNASE1, HMGA2, CD63, IER3, IL25, PMS1, MIR197, LIF, ZNRF3, MIR142, TMPRSS3, MTR, GGTLC3, SORT1, BRD8,
ABCC4, SORBS2, MIR92B, ZG16B, SYT1, XRCC6P5, MCL1, KIF20A, CDK4, CD47, NAT1, CBLL2, DMD, NGF, FOXQ1, NTRK1, MMP9, LMNB1, PRM3, TP53INP1, POLDIP2, BCKDHB, MIR301A, IFNA1, PPP1R11,
MTA1, PAX6, IMMT, XIST, DDOST, RPE65, CDK5, PSMD11, MIR126, CSN2, SOCS1, MAS1, PTH, LTB4R2, THBS1, MAML3, MUL1, RAC1, TNK1, RXRA, MRC1, LOC101930123, MTG1, MIR193B, ALDH1A1,
FXYD5, ZNRD2, MIR18A, ANXA8L1, PDPN, F10, MIR34A, MANF, STK31, SOX4, SET, COX8A, HS3ST3B1, COMMD3-BMI1, MIR629, IFNA2, CD53, SSTR3, MCHR2, RMDN3, IBSP, BCAM, CCR9, MIR141, STK33,
RBM45, TMED7-TICAM2, ANGPT2, BRCA1, SKI, MAP3K7, SAV1, LPAR1, TIMP1, CST1, PAWR, MEG3, VHL, IL2RB, ACTB, MIR601, FOXO1, CYP27B1, ABCC2, HSF1, SLC35F6, PIK3CG, TACSTD2, CYP24A1, SOCS3,
ADAM10, PTPRG, TRAF2, HOXD13, KANK2, TLR8, RIPK1, PGR, NQO1, NXT1, CCND2, GRAP2, SCAMP1, CYP1A1, ANXA7, MIR29A, PTF1A, CMM, COPS5, KRAS, TOPBP1, LUM, MICB, GATD3, TLR3,
HSPB2, SPP1, RBBP8, HNMT, RGS16, PRKAB1, ANO9, POU5F1, SEMA6A, CASP9, SLC52A1, MDM4, USP39, CCN3, LYPD5, FANCG, CRISP2, MBS1, MIR30A, PRDM14, CMPK1, MSC, ZNF35, MADD, RELA,
TWSG1, SLC12A9, HGFAC, ROCK1, FSTL1, GSTM1, FUT4, RMDN2, MIR300, GRIA3, AMD1P2, IRF3, CUL7, MIR27A, PAX5, GOT1, TYMS, MMP12, CELF2, ADAM17, PROX1, TNS4, FERMT1, BSG, B3GNT6,
WARS2, ERBB2, PDX1, MIR210, CCN6, ARTN, PECAM1, SNORA73A, SF3B4, ATF3, GATD3B, CD44, MME, PCNA, ANIB1, AAGAB, LMO4, OXA1L, GAST, S100A8, TGFB2, MIF, FOS, DCD, TPX2,
WT1, BIRC2, MIR25, SERPINA3, PSMD9, CS, PLAT, PLOD2, BAX, RTCA, ARHGEF7, CYP17A1, CLDN1, RPL39, PEG3, PARP1, IL15, ERN1, NOP14, SLCO6A1, CBX7, MMS19, LONP1, WNT5A, ABCC5,
OPRM1, TCF7, ARID2, VTCN1, MIR630, CDKN2B, MIR3923, RING1, HSPB3, ACKR5, CYP2B6, HOTTIP, BAG1, ARFRP1, PRKN, ADH1A, EEF1G, ADAM8, RN7SL263P, OSBP, MIR211, RPL29, MR1, CD40, ARHGEF2,
GGTLC4P, GNA12, HNRNPA2B1, IL17B, EIF2AK2, BNC1, YY1AP1, OCLN, SERPINE2, HSP90B2P, SYBU, PCLAF, IFIT3, CCNA2, SIX1, SEMA4D, HS3ST1, MCF2L, ANG, NOX4, KIF15, CD82, CDC25C, GSTT1, CA9,
PRKAA1, RICTOR, SPHK1, SERPINA5, FUT2, GRP, AR, BMP2, PDGFRA, RAF1, NEDD4, HMGB1, HNRNPC, ACTR2, PTCH1, USP9X, CTHRC1, ZFP36, MRC2, DAXX, EPAS1, CEBPA, DCC, LDHA, FPR2,
H19, NFE2L2, TNFRSF10C, ALDH1A3, CYP2R1, MSMB, ARF6, RGCC, ARL2, FGFR4, ACVR1B, SLC39A4, RMDN1, CIP2A, PSMD10, NOS1, FAAH, PWAR4, MAL2, ATN1, NFATC1, TGFA, IRS1, GDNF, FBXW8,
MIR31, PHGDH, SLC16A4, HOTAIR, PALD1, IL17RB, CHI3L1, HMMR, PER1, F2RL1, HLA-DOA, P2RY6, MIR492, COL4A2, FOXP1, EIF5A, RSPO2, EPCAM, KHSRP, CLOCK, VIP, LBR, PTGS2, TBX2, SOD3,
ITGAM, PALLD, ITGA6, VTN, KSR1, MLRL, PRNP, SDC1, CBL, ANGPT1, CDKN3, MGMT, ACVRL1, ADRB3, MIR615, TIMP2, LGALS1, TTLL4, SLCO2B1, NAA25, WIF1, STAT5B, GPNMB, IGF2BP3, HHIP,
CDC7, MIR1181, IGF1, MIR296, PTGS1, MAGEE1, MSX2, PIM1, HLA-B, PMAIP1, SP1, SLCO4A1, EZH2, ABCC6, DHH, FOSB, ROS1, STK4, MIR130B, KITLG, JAG2, MUC6, HIC1, SMAD4, APOBEC3B,
PWAR1, CRISP1, MIR21, SERPINA1, COL6A3, NUP153, MTRR, EML2, IGF2, MYB, IFNA5, KLF5, TICAM2, DNAJA1, DUSP1, SSTR2, CD34, IL24, LINC01194, KISS1, SMURF1, TCF4, PCAT1, HLA-C, IL10,
SIRT3, IGHG1, DAPK3, MAP2K1, ITGB2, MIR202, CCKBR, SLC5A5, STMN1, VASH2, TACR1, USP7, MMP15, KLHL1, DAPK2, IMP3, MTDH, MUC2, MIR155, RGN, NRTN, CD86, OGFR, HOPX, GATA5,
SLCO1B3, HSPB1, HNRNPA1, NUAK1, HLA-A, GIPC1, HSPH1, KPNA7, CCN2, OGT, TRIM37, GPC1, CDA, MIR17, RREB1, NUP214, APOC1, HSPA5, TP53BP1, AREG, HOXB7, WSB1, TNFAIP1, SOX2, PIM3,
FTO, BEST1, SLC2A4RG, XRCC2, APRT, SMARCA2, EP300, RAD17, PSCA, TWIST2, EIF4E, ITK, ZEB2, CD276, RABGEF1, SIN3B, BBC3, MIR19A, DNM1L, SPAG1, FN1, CRY1, MVP, AKT1, BCL2,
TNC, TCEA2, MMRN1, BIRC3, PTEN, MIR195, IL6, EIF3F, HMOX1, GGT2P, FLT3, KRT20, CDC20, REL, CEP70, ERCC1, FOXL1, MIR520H, DNER, TMEM238L, HINT2, PRH2, SMURF2, CCL18, MIR940,
CSNK2A1, MBD1, TFIP11, PPARGC1A, SPARC, SLC33A1, MIR23B, GPC3, WWOX, AKT2, GUCY2C, EBPL, TUSC3, PARD6A, SRC, HLA-DRB1, CYP1A2, ULBP2, CDX2, TXNDC5, ELAVL1, MIR196B, AGER, F3, UVRAG,
PBX1, STK24, MTOR, MIR212, CEACAM6, CEACAM1, TAT, RERE, AMD1, DNAI1, LTBR, ANXA8, COL11A2, CD9, L1CAM, IFNAR1, EDIL3, APC, NUTF2P3, MITF, KRT19, TGFBR1, CES2, KCMF1, DICER1,
PDHX, RGL2, NRP2, CHGA, CDKN2B-AS1, LMLN, SIGLEC7, HTC2, PDPK1, EPS8, CRKL, RNASEL, FGF10, CETN1, NGFR, NUCLEOLIN, FAM3C, MUC5AC, IARS1, CCL5, MIR377, DYRK1B, EPHB2, IL17F, TIPARP,
CDK8, NR1I2, SOX15, MYLIP, PTK2B, GRK2, SELP, NPEPPS, MIR4306, PSG2, STAT1, PTPRA, APLP2, MICE, ELK3, AZGP1, IFI27, TP73, CTSZ, AIMP2, SMAD7, PTGER4, ICAM2, DUSP28, UBA5,
FKBP5, AKR1A1, HMGA1, GATA4, ACVR2A, CHST15, NTRK2, TMED7, XPO1, VAV1, PTPN13, KEAP1, HK2, SUMO1, MIRLET7B, TRIM29, NIBAN2, HNF1A, CRIPTO, XRCC6, CDH1, CTSH, IL9, PPP2CA, ASAH1,
TNFRSF10A, GLI3, GABRA3, GAS6, NDRG1, NPY, MPO, MRPL28, DNAH5, KCNN4, CRYZ, RBM14, RUVBL1, GABARAPL2, IL1A, ENO1, EGLN3, ESRP1, RBPJ, FGF7, LOX, SUB1, PDCD4, SCN10A, ASPN,
OR10A4, NLN, SPOCK1, MAGED1, PNP, MAP3K5, IGF2R, DENR, SMUG1, C1QBP, CAT, MDK, JDP2, XRCC3, HSPA4, LETMD1, CUZD1, MIR5100, MAPK3, SYCP1, CX3CR1, BGLAP, CHD7, CEACAM5, CCAT1,
ALOX5, MICA, SUGCT, CCL20, SLC5A8, FGFR3, VEGFC, AVP, SMYD3, MIR935, CCKAR, MIR367, MIR181D, MIR1247, TRAF6, ATG12, TLR9, TEAD1, PLEC, BMAL1, CASP2, PIAS4, FBLN2, GCLC, OLFM4,
PCBD1, CDX1, NR2C2, GSK3B, MMP2, EEA1, COL14A1, TRA, TGFB1, MUC5B, FCGR3B, EPHB4, TIAM1, FOXA1, ALB, NEO1, MIR216A, TBK1, UGT1A1, TCHP, MIR1178, AHSA1, MSLN, DLL4, ITIH5,
HDAC9, LILRB2, TSPAN1, LIN28A, POTEF, TCEA1, IRS2, LDOC1, C20orf181, NCOA3, MIR219A1, EZR, RASGRF1, CRY2, CALR, BCL10, CILK1, ACTN4, RRM2, TBC1D9, BRSK2, SDF4, PRDX2, DCAF1, NME1,
C1GALT1C1, PTPN11, PTPRC, MSH2, CPE, LIG4, RECQL, LTB, APP, CCR7, SMARCC1, HFE, BRD4, MCPH1, GDF2, LILRB1, LRP2, PTBP1, ETV4, GDE1, TNIK, KRT18, MARVELD3, DKK4, GAS5,
PRDX1, ZHX2, MAPK8, HOXB2, RAB5A, GABPA, PKM, DCN, CREBBP, GJA8, MMUT, CASP3, SAT2, HTR1D, DDT, EBI3, UPRT, TFRC, TFF1, CXCR3, MUC13, RET, MIR3679, RBP1, RAD54L,
HCAR1, SMG1, ENTPD2, PNPLA2, DPYSL3, PRKD1, MIR96, RRM1, NOL3, CTTN, MAT1A, IDO2, GAD1, GFRA1, HPSE, SLC2A4, SATB1, DNASE1, IL1RN, AGR2, CYB5A, NEUROD1, PGF, HSPG2, PIK3CB,
ING5, RPL26, HDAC3, SFTPD, ETS2, HNRNPDL, RALBP1, CCND1, CSF3, PSC, MIR200A, MIR198, RECK, MIR429, IFNA13, EFEMP1, PRKCA, PON2, ACP3, ANP32A, MAP3K1, ADAM9, PAK3, TMPRSS13, IFNAR2,
PLXNA1, IL1B, SSTR1, NEK2, SREBF1, CTRC, ESR1, CD101, ASCC1, BRAF, SOS1, PPFIA4, MIR663A, MEN1, AGFG1, PLAUR, A4GNT, NTF3, CUX1, PLG

Gene list: Malignant neoplasm of pancreas
